pontine
Homo sapiens, Harmonizome dataset GeneRIF Biological Term Annotations

Set type: biological term
Association: gene-biological term associations from literature-supported statements describing functions of genes
Measurement: association by literature curation

Genes (12):
- ACVR1 (activin A receptor type 1)
- ADAM3A (ADAM metallopeptidase domain 3A (pseudogene))
- AQP1 (aquaporin 1 (Colton blood group))
- AQP4 (aquaporin 4)
- CASK (calcium/calmodulin dependent serine protein kinase)
- DDAH1 (dimethylarginine dimethylaminohydrolase 1)
- GFRA1 (GDNF family receptor alpha 1)
- GFRA2 (GDNF family receptor alpha 2)
- H3-3A (H3.3 histone A)
- PDGFRA (platelet derived growth factor receptor alpha)
- PPIA (peptidylprolyl isomerase A)
- SACS (sacsin molecular chaperone)
